Hsp70 protein binding (GO:0030544)
Rattus norvegicus, miEAA, GO Annotations indirect mature

microRNAs (5):
rno-miR-132-3p, rno-miR-212-3p, rno-miR-222-3p, rno-miR-221-3p, rno-miR-181a-5p
